Rotamase D (PPID)
Therapeutic Target Database, patented-recorded target

Gene: PPID
Synonyms: Peptidylprolyl isomerase D; Peptidyl-prolyl cis-trans isomerase D; PPIase D; Cyclophilin-related protein; Cyclophilin-40; CYP40; CYP-40; 40 kDa peptidyl-prolyl cis-trans isomerase
Class: Cis-trans-isomerase
EC number: EC 5.2.1.8
Function: Proposed to act as a co-chaperone in HSP90 complexes such as in unligated steroid receptors heterocomplexes. Different co-chaperones seem to compete for association with HSP90 thus establishing distinct HSP90-co-chaperone-receptor complexes with the potential to exert tissue-specific receptor activity control. May have a preference for estrogen receptor complexes and is not found in glucocorticoid receptor complexes. May be involved in cytoplasmic dynein-dependent movement of the receptor from the cytoplasm to the nucleus. May regulate MYB by inhibiting its DNA-binding activity. Involved in regulation of AHR signaling by promoting the formation of the AHR:ARNT dimer; the function is independent of HSP90 but requires the chaperone activity. Involved in regulation of UV radiation-induced apoptosis. Promotes cell viability in anaplastic lymphoma kinase-positive anaplastic large-cell lymphoma (ALK+ ALCL) cell lines. PPIase that catalyzes the cis-trans isomerization of proline imidic peptide bonds in oligopeptides and may therefore assist protein folding.

Drugs by highest clinical status
Patented: US8901295, F609 (inhibitor); US8901295, F673 (inhibitor); 1313212-89-3 (inhibitor)
